BCL11A (BCL11 transcription factor A)
Homo sapiens, ChEA3 tissue library, osteoblast

Content: genes co-expressed with the factor in samples of this tissue

Co-expressed genes (300):
CCNJL, ARPC4, YRDC, DCUN1D5, PLEKHO1, VASP, RHOC, DNAJB11, FHL3, ARPC2, DYNC1LI1, CTC-429P9.4, KCNG1, ADAM19, LSM11, BCAR3, SLC35B1, TAX1BP3, PUM3, ZNF711, TAGLN, RNASEH1, PSPH, DAPK3, MLLT11,
EPHB2, RSU1, RP11-73M18.2, EDA, CNN1, CAP1, TIMM17A, MARS2, BAZ1A, GLIPR2, CORO1C, ZNF93, NIFK, MEMO1, AIMP2, SRPRB, NUFIP1, FABP5, KIF21B, ACTR3, POLR3D, CTD-2021K4.1, STRAP, TRAC, BZW2,
CEP41, LIMD2, CHSY3, NME1-NME2, SLC25A15, PDCD1LG2, EIF3J, UBASH3B, ABCD2, KIAA0408, PUS3, ARF4, TDG, BEND3, MAPKAP1, GCAT, EI24, FSAF1, NKIRAS2, FBXO45, KCTD15, LAPTM4B, TRMT10A, LRRC40, RIOX2,
OPCML, ICAM3, E2F3, FZD9, RP11-529K1.3, CHST10, MYL9, PIGW, CHST6, MINAR1, PAK1IP1, SERP1, SEC61B, DOLPP1, PINX1, TIMM44, MED8, CCNE1, RP11-989E6.13, CYCS, AC006987.4, PDSS1, ULBP2, PHLDA2, NIPA2,
GRB2, MSRB1, MARCKSL1, RRS1, EIF2B3, PSMC2, PJA1, YIF1B, MPV17L2, ULBP1, LINC02693, RABIF, MAGED4B, ABCE1, HSPA8P4, PFDN1, ZNF670, SELENOS, ISG20L2, GLRX2, ORC5, DERL2, CSMD2, YIF1A, SNURF,
MRPS35, CDK2AP1, GTPBP4, AMPH, CCT6A, TPD52L2, NDUFAF1, FARSB, TBC1D7, TMEM150C, BX842568.2, DDX21, YKT6, NT5DC2, PDHA1, TFB2M, ENOPH1, CDR2L, DPP3, RNF34, IER3IP1, WDR77, PBDC1, TGFB1I1, MAK16,
ERFE, PYCR1, ANXA6, TRIP4, SNAP23, OGFOD1, FABP5P7, MSN, SSR3, RPAP3, SDK2, MYL12A, RABEPK, TEAD2, DLL3, DCAF13, RP11-343C2.9, TUBB2A, PDCL3, SOX11, MTRF1L, TSPAN12, ASIC1, AMD1, SNAP91,
GALNT8, PLPP4, SMIM13, SLC25A14, MPHOSPH10, MAPRE1, HDIP1, RPL17-C18orf32, MAGED4, GLI1, SLC25A32, NKRF, GRIK2, DDX18, TAGLN2, RNGTT, MTHFD2, SPRYD7, WDR1, HBEGF, LRCH1, AC002398.9, DOK2, ELOVL1, ARMC1,
RP3-403A15.5, ZNF286B, WSB2, HNRNPCP1, R3HDM4, SEC13, NXN, DNAJB6, LRRC59, EIF4EBP1, ACTN1, PPP1R8, MRPL3, GNG5, PDCD11, PHF23, B3GNT5, POMP, DLAT, NETO2, RPS28P7, AKIRIN1, AVEN, CORO1A, WNK3,
DAD1, TRIM24, ZNF821, DDX31, LYN, PRPS1, SNRPB2, TMCC2, ACTBL2, JADE3, ZNF469, CNN3, SRSF9P1, EBNA1BP2, MTCL3, CREM, SLC35C1, GTF3C6, TAF11, HARS1, POP1, LTV1, TGIF2-RAB5IF, NPM1P9, PODXL2,
STK26, METAP1, GALNT14, DDX49, SNAI2, RPP40, ZNRD2, HEATR3, PREB, POLR1E, PLP2, ZBED4, RIOK2, EFNA4, SETD3, AP1S2, SLC25A52, ARHGAP42, MEX3B, INTS13, FXN, ZC3H15, TEAD3, ARPC5, FAM89A,
RTRAF, GTF2H3, ACAA2, PPP3R1, MMADHC, TRMT6, OSTC, AARSD1, BAK1, NANOS3, LZTS1, WDR4, NFATC2, SLC27A4, ATP6V1G1, HEPHL1, PEMT, CEP83, BRI3BP, ARMC6, DYNLL1, ADAMTS4, RRP9, ABRACL, GTF2E2
